# S-adenosyl-L-methionine transmembrane transporter activity

Organism: Candida albicans SC5314
Source: Gene Ontology annotations
Aspect: molecular function
Evidence codes: IBA biological aspect of ancestor

Enables the transfer of S-adenosylmethionine from one side of a membrane to the other. S-adenosylmethionine is S-(5'-adenosyl)-L-methionine, an important intermediate in one-carbon metabolism.

Genes annotated directly (1):
- CAALFM_C700380WA (uncharacterized protein): enables, IBA

Identifier: GO:0000095
Synonyms: S-adenosyl methionine permease activity; S-adenosyl methionine transporter activity; S-adenosylmethionine permease activity; S-adenosylmethionine transmembrane transporter activity; SAM transmembrane transporter activity
Parent terms: is a sulfur compound transmembrane transporter activity
